Relations of Homo sapiens FHIP1B in curated interaction databases, through Pathway Commons

FHIP1B interacts with ACTBL2 (IntAct) [PMID 34882091]; ACTG1 (IntAct/BioGRID) [PMID 34882091]; AGRN (IntAct) [PMID 34882091]; AGTRAP (IntAct/BioGRID) [PMID 25416956]; AKTIP (IntAct/BioGRID/HPRD) [PMID 18799622, 26186194, 28514442, 32073997, 33961781, 34882091]; AP4B1 (IntAct/BioGRID) [PMID 32073997, 34882091]; AP4E1 (IntAct/BioGRID) [PMID 32073997, 34882091]; AP4M1 (IntAct/BioGRID) [PMID 34882091]; APPL1 (IntAct/BioGRID) [PMID 34882091]; ARHGAP1 (IntAct) [PMID 34882091]; ARID1B (IntAct) [PMID 34882091]; ARID3A (IntAct) [PMID 34882091]; ARID3B (IntAct) [PMID 34882091]; ARPC2 (IntAct) [PMID 34882091]; ARPC3 (IntAct) [PMID 34882091]; ARPC5L (IntAct) [PMID 34882091]; ASPM (IntAct) [PMID 34882091]; ATG9A (BioGRID) [PMID 34369648]; ATP13A3 (IntAct) [PMID 34882091]; ATP9A (IntAct/BioGRID) [PMID 34882091]; BAHCC1 (IntAct) [PMID 34882091]; BAZ2A (IntAct) [PMID 34882091]; BCL11A (IntAct) [PMID 34882091]; BCL11B (IntAct) [PMID 34882091]; BCOR (IntAct) [PMID 34882091].
FHIP1B interacts with BCS1L (IntAct) [PMID 34882091]; BEND3 (IntAct) [PMID 34882091]; BLM (IntAct) [PMID 34882091]; BOP1 (IntAct) [PMID 34882091]; BRCA2 (IntAct) [PMID 34882091]; BRWD1 (IntAct) [PMID 34882091]; BUD31 (IntAct) [PMID 34882091]; C15orf39 (IntAct) [PMID 34882091]; CABIN1 (IntAct) [PMID 34882091]; CACNA2D1 (IntAct) [PMID 34882091]; CALCOCO2 (IntAct) [PMID 34882091]; CASZ1 (IntAct) [PMID 34882091]; CDC40 (IntAct) [PMID 34882091]; CENPF (IntAct) [PMID 34882091]; CEP72 (IntAct) [PMID 34882091]; CHD1 (IntAct) [PMID 34882091]; CHD3 (IntAct) [PMID 34882091]; CLN6 (IntAct) [PMID 34882091]; CLPX (IntAct) [PMID 34882091]; COASY (IntAct) [PMID 34882091]; CPVL (IntAct) [PMID 34882091]; CTIF (BioGRID) [PMID 29395067]; CXADR (IntAct) [PMID 34882091]; DAP3 (IntAct) [PMID 34882091]; DBT (IntAct) [PMID 34882091].
FHIP1B interacts with DCD (IntAct) [PMID 34882091]; DCTN4 (IntAct) [PMID 34882091]; DDX39B (IntAct) [PMID 34882091]; DECR1 (IntAct) [PMID 34882091]; DLAT (IntAct) [PMID 34882091]; DLGAP3 (IntAct) [PMID 34882091]; DLST (IntAct) [PMID 34882091]; DOT1L (IntAct) [PMID 34882091]; ECE1 (IntAct) [PMID 34882091]; ECHS1 (IntAct) [PMID 34882091]; ELL (IntAct) [PMID 34882091]; ELOVL5 (IntAct) [PMID 34882091]; EMD (IntAct) [PMID 34882091]; EP300 (IntAct) [PMID 34882091]; EPN2 (IntAct) [PMID 34882091]; ERC1 (IntAct) [PMID 34882091]; ESRRB (IntAct) [PMID 34882091]; ESS2 (IntAct) [PMID 34882091]; EXO1 (IntAct) [PMID 34882091]; FAM135A (IntAct) [PMID 34882091]; FAM184B (IntAct) [PMID 34882091]; FAM53C (IntAct) [PMID 34882091]; FANCM (IntAct) [PMID 34882091]; FBXO45 (IntAct) [PMID 34882091]; FCF1 (IntAct) [PMID 34882091].
FHIP1B interacts with FHIP1A (IntAct) [PMID 34882091]; FHIP2A (IntAct) [PMID 34882091]; FLG2 (IntAct) [PMID 34882091]; FOXP4 (IntAct) [PMID 34882091]; GARRE1 (IntAct) [PMID 34882091]; GPC6 (IntAct) [PMID 34882091]; GPR17 (BioGRID) [PMID 33961781]; GPS2 (IntAct) [PMID 34882091]; GSE1 (IntAct) [PMID 34882091]; GSN (IntAct) [PMID 34882091]; GTF2B (IntAct) [PMID 34882091]; H3-3A (IntAct) [PMID 34882091]; H3-3B (IntAct) [PMID 34882091]; HIGD1A (IntAct) [PMID 34882091]; HMGN1 (IntAct) [PMID 34882091]; HNF4A (BIND) [PMID 14988562]; HOOK1 (IntAct/BioGRID/HPRD) [PMID 18799622, 28718761, 32073997, 34882091]; HOOK2 (IntAct/BioGRID/HPRD) [PMID 18799622, 32073997, 34882091]; HOOK3 (IntAct/BioGRID/HPRD) [PMID 18799622, 28514442, 28718761, 32073997, 33961781, 34882091]; HOXA13 (IntAct) [PMID 34882091]; HRNR (IntAct) [PMID 34882091]; HSDL1 (IntAct) [PMID 34882091]; HSDL2 (IntAct) [PMID 34882091]; HSPE1 (IntAct) [PMID 34882091]; HTATSF1 (IntAct) [PMID 34882091].
FHIP1B interacts with IGF2R (IntAct) [PMID 34882091]; IRF2BP1 (IntAct) [PMID 34882091]; IRF2BP2 (IntAct) [PMID 34882091]; IRF2BPL (IntAct) [PMID 34882091]; JMJD1C (IntAct) [PMID 34882091]; KBTBD7 (IntAct) [PMID 34882091]; KDM1B (IntAct) [PMID 34882091]; KDM6A (IntAct) [PMID 34882091]; KMT2D (IntAct) [PMID 34882091]; KPRP (IntAct) [PMID 34882091]; KRT13 (IntAct) [PMID 34882091]; KRT3 (IntAct) [PMID 34882091]; KRT4 (IntAct) [PMID 34882091]; KRT77 (IntAct) [PMID 34882091]; LGALS8 (IntAct) [PMID 34882091]; LMTK2 (IntAct/BioGRID) [PMID 34882091]; LNPEP (IntAct) [PMID 34882091]; LRP2 (IntAct) [PMID 34882091]; LRPPRC (IntAct) [PMID 34882091]; LSR (IntAct) [PMID 34882091]; MAK16 (IntAct) [PMID 34882091]; MBD6 (IntAct) [PMID 34882091]; MEAF6 (IntAct) [PMID 34882091]; MED17 (IntAct) [PMID 34882091]; MED19 (IntAct) [PMID 34882091].
FHIP1B interacts with MEF2D (IntAct) [PMID 34882091]; MIDEAS (IntAct) [PMID 34882091]; MPHOSPH10 (IntAct) [PMID 34882091]; MRPS11 (IntAct) [PMID 34882091]; MRPS17 (IntAct) [PMID 34882091]; MRPS18B (IntAct) [PMID 34882091]; MRPS22 (IntAct) [PMID 34882091]; MRPS23 (IntAct) [PMID 34882091]; MRPS26 (IntAct) [PMID 34882091]; MRPS28 (IntAct) [PMID 34882091]; MRPS31 (IntAct) [PMID 34882091]; MRPS35 (IntAct) [PMID 34882091]; MRPS9 (IntAct) [PMID 34882091]; MYCBP2 (IntAct) [PMID 34882091]; MYH10 (IntAct/BioGRID) [PMID 34882091]; MYH14 (IntAct) [PMID 34882091]; MYH9 (IntAct/BioGRID) [PMID 34882091]; MYL12A (IntAct) [PMID 34882091]; MYL6 (IntAct/BioGRID) [PMID 34882091]; MYL6B (IntAct/BioGRID) [PMID 34882091]; MYO5A (IntAct/BioGRID) [PMID 34882091]; MYO5B (IntAct/BioGRID) [PMID 34882091]; NAA40 (IntAct) [PMID 34882091]; NCOR1 (IntAct) [PMID 34882091]; NCOR2 (IntAct) [PMID 34882091].
FHIP1B interacts with NDUFA5 (IntAct) [PMID 34882091]; NDUFS1 (IntAct) [PMID 34882091]; NDUFS2 (IntAct) [PMID 34882091]; NDUFS3 (IntAct) [PMID 34882091]; NDUFS8 (IntAct) [PMID 34882091]; NDUFV1 (IntAct) [PMID 34882091]; NME4 (IntAct) [PMID 34882091]; PALB2 (IntAct) [PMID 34882091]; PCGF1 (IntAct) [PMID 34882091]; PDK1 (IntAct) [PMID 34882091]; PDPK1 (IntAct) [PMID 34882091]; PELP1 (IntAct) [PMID 34882091]; PES1 (IntAct) [PMID 34882091]; PHF14 (IntAct) [PMID 34882091]; PHF21A (IntAct) [PMID 34882091]; PIAS1 (IntAct) [PMID 34882091]; PIAS3 (IntAct) [PMID 34882091]; PPIL2 (IntAct) [PMID 34882091]; PPP4R2 (IntAct) [PMID 34882091]; PRDM16 (IntAct) [PMID 34882091]; PRICKLE3 (IntAct) [PMID 34882091]; PRKN (BioGRID) [PMID 35256949]; PROSER1 (IntAct) [PMID 34882091]; PTBP2 (IntAct) [PMID 34882091]; PTCD3 (IntAct) [PMID 34882091].
FHIP1B interacts with PUS1 (IntAct) [PMID 34882091]; PYCR1 (IntAct) [PMID 34882091]; PYCR2 (IntAct) [PMID 34882091]; RAB11A (IntAct) [PMID 34882091]; RAB2A (IntAct) [PMID 34882091]; RAB5A (BioGRID) [PMID 34079125]; RAB5B (IntAct/BioGRID) [PMID 34882091]; RABAC1 (IntAct/BioGRID/HPRD) [PMID 16189514]; RAD54L2 (IntAct) [PMID 34882091]; RAI1 (IntAct) [PMID 34882091]; RAI2 (IntAct) [PMID 34882091]; RARS2 (IntAct) [PMID 34882091]; RBM20 (IntAct) [PMID 34882091]; RBM5 (IntAct) [PMID 34882091]; RBM6 (IntAct) [PMID 34882091]; RBMXL1 (IntAct) [PMID 34882091]; REEP6 (IntAct/BioGRID/HPRD) [PMID 16189514, 25416956]; RESF1 (IntAct) [PMID 34882091]; RHOG (IntAct) [PMID 34882091]; RIGI (BioGRID) [PMID 32513696]; RPL36A (IntAct) [PMID 34882091]; RPL7A (IntAct/BioGRID) [PMID 30021884]; RPLP1 (IntAct) [PMID 34882091]; RPRD1B (IntAct) [PMID 34882091]; RRP1 (IntAct) [PMID 34882091].
FHIP1B interacts with RSRC2 (IntAct) [PMID 34882091]; RTN1 (IntAct/BioGRID/HPRD) [PMID 16189514]; RTN3 (IntAct/BioGRID/HPRD) [PMID 16189514]; SARS2 (IntAct) [PMID 34882091]; SATB2 (IntAct) [PMID 34882091]; SCAMP1 (IntAct) [PMID 34882091]; SCIN (IntAct) [PMID 34882091]; SDC2 (IntAct) [PMID 34882091]; SENP1 (IntAct) [PMID 34882091]; SETD1B (IntAct) [PMID 34882091]; SHB (IntAct) [PMID 34882091]; SHMT2 (IntAct) [PMID 34882091]; SIX5 (IntAct) [PMID 34882091]; SLC12A6 (IntAct) [PMID 34882091]; SLC25A22 (IntAct) [PMID 34882091]; SLC38A2 (IntAct) [PMID 34882091]; SLC6A15 (IntAct) [PMID 34882091]; SMARCA2 (IntAct) [PMID 34882091]; SMPDL3B (IntAct) [PMID 34882091]; SNX1 (IntAct/BioGRID) [PMID 34882091]; SNX3 (IntAct/BioGRID) [PMID 34882091]; SPEN (IntAct) [PMID 34882091]; SSBP1 (IntAct) [PMID 34882091]; STEAP3 (IntAct) [PMID 34882091]; STOM (IntAct) [PMID 34882091].
FHIP1B interacts with STX12 (IntAct) [PMID 34882091]; SUCLA2 (IntAct) [PMID 34882091]; TASOR (IntAct) [PMID 34882091]; TCF20 (IntAct) [PMID 34882091]; TCF7L2 (IntAct) [PMID 34882091]; TET2 (IntAct) [PMID 34882091]; TIMM44 (IntAct) [PMID 34882091]; TMOD2 (IntAct/BioGRID) [PMID 34882091]; TMOD3 (IntAct/BioGRID) [PMID 34882091]; TNFSF13B (IntAct/BioGRID) [PMID 26186194, 28514442, 33961781]; TNKS2 (IntAct) [PMID 34882091]; TOP3A (IntAct) [PMID 34882091]; TOP3B (BioGRID) [PMID 35748872]; TPM1 (IntAct/BioGRID) [PMID 34882091]; TPM3 (IntAct/BioGRID) [PMID 34882091]; TPM4 (IntAct/BioGRID) [PMID 34882091]; TRAF7 (IntAct) [PMID 34882091]; TRIM24 (IntAct) [PMID 34882091]; TRIM33 (IntAct) [PMID 34882091]; TSFM (IntAct) [PMID 34882091]; TSHZ1 (IntAct) [PMID 34882091]; TSHZ3 (IntAct) [PMID 34882091]; TWF2 (IntAct) [PMID 34882091]; UBN1 (IntAct) [PMID 34882091]; UBR5 (IntAct) [PMID 34882091].
FHIP1B interacts with USP34 (IntAct) [PMID 34882091]; USP35 (IntAct) [PMID 34882091]; UTP15 (IntAct) [PMID 34882091]; VLDLR (IntAct) [PMID 34882091]; WDR12 (IntAct) [PMID 34882091]; WDR43 (IntAct) [PMID 34882091]; WDR46 (IntAct) [PMID 34882091]; WDR74 (IntAct) [PMID 34882091]; WTAP (IntAct) [PMID 34882091]; YEATS4 (IntAct) [PMID 34882091]; YIPF5 (IntAct) [PMID 34882091]; ZBTB21 (IntAct) [PMID 34882091]; ZFPM2 (IntAct) [PMID 34882091]; ZMYM2 (IntAct) [PMID 34882091]; ZNF267 (IntAct) [PMID 34882091]; ZNF281 (IntAct) [PMID 34882091]; ZNF703 (IntAct) [PMID 34882091]; ZNF830 (IntAct) [PMID 34882091]; ZRANB1 (BioGRID) [PMID 35944360]; ZSCAN18 (IntAct) [PMID 34882091]; ZSCAN20 (IntAct) [PMID 34882091].
FHIP1B is in a complex with AKTIP (IntAct/CORUM) [PMID 14681455, 18799622, 32073997, 34882091]; HOOK1 (IntAct/CORUM) [PMID 14681455, 18799622, 32073997, 34882091]; HOOK2 (IntAct/CORUM) [PMID 14681455, 18799622, 32073997, 34882091]; HOOK3 (IntAct/CORUM) [PMID 14681455, 18799622, 32073997, 34882091].